ubiquitin binding
Xenopus laevis, Gene Ontology annotations

Binding to ubiquitin, a protein that when covalently bound to other cellular proteins marks them for proteolytic degradation.

Identifier: GO:0043130
Parent terms: is a ubiquitin-like protein binding
Aspect: molecular function
Evidence codes: IDA direct assay; IEA electronic annotation; ISS sequence or structural similarity

Genes annotated directly (4):
- usp16.L (ubiquitin specific peptidase 16 L homeolog): enables, ISS; IEA
- n4bp1.L (nedd4 binding protein 1 L homeolog): enables, ISS
- ube2d4.L (ubiquitin conjugating enzyme E2 D4 L homeolog): enables, IDA PMID:18021256
- rnf168.L (ring finger protein 168, E3 ubiquitin protein ligase L homeolog): enables, ISS; IEA

Genes annotated directly: enables, IEA (39):
- amfr.L (autocrine motility factor receptor L homeolog)
- amfr.S (autocrine motility factor receptor S homeolog)
- ascc2.S (activating signal cointegrator 1 complex subunit 2 S homeolog)
- aup1.S (AUP1, lipid droplet regulating VLDL assembly factor S homeolog)
- cuedc1.L (CUE domain containing 1 L homeolog)
- cuedc1.S (CUE domain containing 1 S homeolog)
- gga1.L (golgi-associated, gamma adaptin ear containing, ARF binding protein 1 L homeolog)
- gga1.S (golgi-associated, gamma adaptin ear containing, ARF binding protein 1 S homeolog)
- gga3.S (golgi-associated, gamma adaptin ear containing, ARF binding protein 3 S homeolog)
- hgs.L (hepatocyte growth factor-regulated tyrosine kinase substrate L homeolog)
- n4bp2.L (NEDD4 binding protein 2 L homeolog)
- otub1.L (OTU deubiquitinase, ubiquitin aldehyde binding 1 L homeolog)
- otub1.S (OTU deubiquitinase, ubiquitin aldehyde binding 1 S homeolog)
- rad23b.L (RAD23 homolog B, nucleotide excision repair protein L homeolog)
- rad23b.S (RAD23 homolog B, nucleotide excision repair protein S homeolog)
- rnf168.S (ring finger protein 168, E3 ubiquitin protein ligase S homeolog)
- rnf8.L (ring finger protein 8, E3 ubiquitin protein ligase L homeolog)
- rnf8.S (ring finger protein 8, E3 ubiquitin protein ligase S homeolog)
- smarcad1.S (SNF2 related chromatin remodeling ATPase with DExD box 1 S homeolog)
- stam.L (signal transducing adaptor molecule L homeolog)
- stam.S (signal transducing adaptor molecule S homeolog)
- stam2.L (signal transducing adaptor molecule 2 L homeolog)
- stam2.S (signal transducing adaptor molecule 2 S homeolog)
- tab2.L (TGF-beta activated kinase 1 (MAP3K7) binding protein 2 L homeolog)
- tab2.S (TGF-beta activated kinase 1 (MAP3K7) binding protein 2 S homeolog)
- tab3.L (TGF-beta activated kinase 1 (MAP3K7) binding protein 3 L homeolog)
- tab3.S (TGF-beta activated kinase 1 (MAP3K7) binding protein 3 S homeolog)
- tollip.L (toll interacting protein L homeolog)
- tollip.S (toll interacting protein S homeolog)
- tom1.L (target of myb1 membrane trafficking protein L homeolog)
- tom1.S (target of myb1 membrane trafficking protein S homeolog)
- tom1l1.L (target of myb1 like 1 membrane trafficking protein L homeolog)
- tom1l2.L (target of myb1 like 2 membrane trafficking protein L homeolog)
- ubap1.L (ubiquitin associated protein 1 L homeolog)
- ubap1.S (ubiquitin associated protein 1 S homeolog)
- ubr5.S (ubiquitin protein ligase E3 component n-recognin 5 S homeolog)
- ubxn7.L (UBX domain protein 7 L homeolog)
- ubxn7.S (UBX domain protein 7 S homeolog)
- vps36.L (vacuolar protein sorting 36 homolog L homeolog)
